RSPO3 (Homo sapiens): relations recorded in curated interaction databases

RSPO3 interacts with DPY19L3 (IntAct/BioGRID) [PMID 28514442, 33961781]; EEA1 (IntAct) [PMID 21909076]; HRAS (BioGRID) [PMID 30655611]; HSPA5 (IntAct/BioGRID) [PMID 30021884]; LGR4 (BioGRID) [PMID 24050775, 25504990, 29752411]; MTDH (BioGRID) [PMID 22199357]; RSPO1 (IntAct) [PMID 21909076]; ZNRF3 (BioGRID) [PMID 24050775, 25504990, 29752411].
RSPO3 is in a complex with DIAPH1 (CORUM) [PMID 24639526]; DVL2 (CORUM) [PMID 24639526]; IQGAP1 (CORUM) [PMID 24639526]; LGR4 (CORUM) [PMID 24639526]; MAP2K1 (CORUM) [PMID 24639526]; MAP2K2 (CORUM) [PMID 24639526]; PTK2 (CORUM) [PMID 24639526]; PXN (CORUM) [PMID 24639526]; WASL (CORUM) [PMID 24639526].